# phosphotyrosine residue binding

Organism: Danio rerio
Source: Gene Ontology annotations
Aspect: molecular function
Evidence codes: IBA biological aspect of ancestor; IEA electronic annotation

Binding to a phosphorylated tyrosine residue within a protein.

Genes annotated directly: enables, IBA (4):
- ptpn6 (protein tyrosine phosphatase non-receptor type 6)
- she (Src homology 2 domain containing E)
- sla1b (Src like adaptor 1b)
- grapb (GRB2 related adaptor protein b)

Genes annotated directly: enables, IEA (5):
cblc cblb bcar3 sh2d3a sh2d3ca

Identifier: GO:0001784
Parent terms: is a protein phosphorylated amino acid binding
